Organism: Homo sapiens
Source: DisGeNET, all sources
Class: Neoplastic Process

Score 0.3 or more (15):
- POU5F1 (POU class 5 homeobox 1)
- BUB1B (BUB1 mitotic checkpoint serine/threonine kinase B)
- CD9 (CD9 molecule)
- DMRT1 (doublesex and mab-3 related transcription factor 1)
- PHC1 (polyhomeotic homolog 1)
- ERCC1 (ERCC excision repair 1, endonuclease non-catalytic subunit)
- ERCC4 (ERCC excision repair 4, endonuclease catalytic subunit)
- KITLG (KIT ligand)
- SCNN1A (sodium channel epithelial 1 subunit alpha)
- SLC2A3 (solute carrier family 2 member 3)
- TRIP13 (thyroid hormone receptor interactor 13)
- GDF3 (growth differentiation factor 3)
- ATF7IP (activating transcription factor 7 interacting protein)
- NANOG (Nanog homeobox)
- DPPA3 (developmental pluripotency associated 3)

Score below 0.1, mostly text-mined (42):
- IGF2 (insulin like growth factor 2)
- GPC3 (glypican 3)
- MYC (MYC proto-oncogene, bHLH transcription factor)
- POU5F1P3 (POU class 5 homeobox 1 pseudogene 3)
- POU5F1P4 (POU class 5 homeobox 1 pseudogene 4)
- INSM1 (INSM transcriptional repressor 1)
- ALPG (alkaline phosphatase, germ cell)
- BCL2 (BCL2 apoptosis regulator)
- BRCA2 (BRCA2 DNA repair associated)
- CCNB1 (cyclin B1)
- TNFRSF8 (TNF receptor superfamily member 8)
- CDK1 (cyclin dependent kinase 1)
- CDH1 (cadherin 1)
- CTNNB1 (catenin beta 1)
- HIC1 (HIC ZBTB transcriptional repressor 1)
- HTN1 (histatin 1)
- MYCN (MYCN proto-oncogene, bHLH transcription factor)
- NTRK1 (neurotrophic receptor tyrosine kinase 1)
- PIK3CA (phosphatidylinositol-4,5-bisphosphate 3-kinase catalytic subunit alpha)
- PIK3CB (phosphatidylinositol-4,5-bisphosphate 3-kinase catalytic subunit beta)
- PIK3CD (phosphatidylinositol-4,5-bisphosphate 3-kinase catalytic subunit delta)
- PIK3CG (phosphatidylinositol-4,5-bisphosphate 3-kinase catalytic subunit gamma)
- PON1 (paraoxonase 1)
- SMARCA4 (SWI/SNF related BAF chromatin remodeling complex subunit ATPase 4)
- SMARCB1 (SWI/SNF related BAF chromatin remodeling complex subunit B1)
- STIM1 (stromal interaction molecule 1)
- TCF3 (transcription factor 3)
- TP53 (tumor protein p53)
- TPM3 (tropomyosin 3)
- CEP57 (centrosomal protein 57)
- PAK4 (p21 (RAC1) activated kinase 4)
- PLK4 (polo like kinase 4)
- KCNQ1OT1 (KCNQ1 opposite strand/antisense transcript 1)
- DICER1 (dicer 1, ribonuclease III)
- SUN2 (Sad1 and UNC84 domain containing 2)
- FOXD3 (forkhead box D3)
- BCOR (BCL6 corepressor)
- LIN28A (lin-28 RNA binding posttranscriptional regulator A)
- FOXR2 (forkhead box R2)
- CTCFL (CCCTC-binding factor like)
- DPPA2 (developmental pluripotency associated 2)
- MIR221 (microRNA 221)

Disease: Embryonal Neoplasm
UMLS: C0027654
